SULFINALOL
Homo sapiens, Probes & Drugs

Targets (4):
- ADRA1A (adrenoceptor alpha 1A): cellular pActivity 4.69
- HTR1A (5-hydroxytryptamine receptor 1A): biochemical pActivity 6.49
- SLC6A2 (solute carrier family 6 member 2): biochemical pActivity 4.97
- SLC6A4 (solute carrier family 6 member 4): biochemical pActivity 6.06
